Transcription factor: MAFG (MAF bZIP transcription factor G)
Species: Homo sapiens
Database: DoRothEA
Confidence scale: A (highest, curated) to E (lowest, predicted from motifs or co-expression)

Confidence C, positive mode of regulation (37):
LYPLAL1, DCHS2, TIAM2, NABP1, ABLIM3, TBC1D14, RERE, MED15, KAZN, RAPGEF1, STAU2, PDE4D, HDAC4, CEP112, FMN1, SAMD4A, SLC40A1, EIF4G3, TJP2, TEC, SLC44A1, ABCC1, RGS3, FGF13, SCIN,
PLXNA2, TAFA2, CTIF, EGLN3, SMAD3, ARHGEF3, KSR1, ABL1, TCF4, NQO1, TSC22D2, ZBTB20
